Organism: Homo sapiens
Source: RegNetwork

Targets (796):
ABHD17C, ACIN1, ACOT7, ACTB, ACTG1, ACTL6B, ACTN1, ACTN4, ADCY1, ADCY3, ADCY8, ADO, ADPRS, ADRA1D, ADSS2, AFTPH, AGAP1, AGAP3, AGFG1, AGO1, AGPS, AHCTF1, AK8, AKAP12, AKIRIN2,
ALG9, AP1S1, APBA1, APLP2, APOM, ARC, ARF3, ARHGAP26, ARHGAP45, ARID4B, ARIH1, ARK2C, ARL4C, ARL8B, ARMCX3, ARRB1, ARRB2, ARX, ASPDH, ASXL3, ATF5, ATG4B, ATMIN, ATOSB, ATP1A3,
ATP2A2, ATP6V0C, ATP6V1C1, ATP6V1F, ATP8A2, ATXN1, ATXN2L, B4GALT2, B4GALT5, BACH2, BAHD1, BCAR3, BCOR, BMPR2, BNC2, BORCS6, BPTF, BRICD5, BROX, BRPF3, BRSK1, BSCL2, C12orf75, C19orf25, C19orf73,
C1orf198, C1QTNF4, C6orf132, C8G, C8orf44, C8orf44-SGK3, CACNA1D, CACNA1G, CACNA1G-AS1, CACNA1H, CACNG6, CALM1, CALY, CAMK1, CAMK2B, CAMSAP2, CAMTA1, CAPZA2, CARNMT1, CAT, CBARP, CBFA2T2, CBFA2T3, CBL, CBX2,
CBX3, CBX7, CCDC124, CCDC148, CCDC184, CCDC85C, CCNE1, CCNI, CD40LG, CD47, CD69, CDKN2C, CDYL, CEBPA-DT, CELF4, CEP70, CHAT, CHKA, CHMP2A, CHMP2B, CHRND, CHST8, CIC, CIDEA, CKAP5,
CLEC16A, CLK4, CLPTM1, CLTC, CMAS, CMTR2, CNN2, CNNM1, CNNM4, CNOT6L, CNOT9, CNTROB, COL4A2, COLEC12, COPE, CORO1C, COXFA4L2, CPEB1, CREBZF, CRIP2, CROCCP2, CRTC2, CRTC3, CSNK1E, CSNK1G1,
CSTF3, CTBP1-DT, CTDSP1, CTXN1, CUX1, CXXC5, CYB561D1, CYP39A1, CYP46A1, DACT3, DBNDD2, DBP, DCAF10, DCAF11, DCHS1, DCLK1, DCTN1, DCTN2, DDAH1, DDOST, DENND2C, DES, DGAT1, DGKA, DGKZ,
DIDO1, DIPK2A, DLK1, DLX2, DLX4, DMRT3, DNAJC14, DNMT3B, DOC2B, DOCK3, DOP1A, DPYSL2, DRD4, DSCAM, DTD1, DUOX2, DYNC1I1, DYNLL1, DYNLL2, EDEM3, EFNB3, EGR1, EHMT1, ELAVL2, ELP5,
EML2, EN2, EPHB3, ERF, ERGIC3, ERI3, ERVK13-1, ESPN, ESRRA, EXOC6, EZH1, FABP7, FAM131B, FAM20B, FAM221B, FAM76A, FANCB, FBXO30, FBXO33, FBXW4, FCHSD2, FEM1C, FEV, FEZF1, FGF19,
FGFR2, FKBP1A, FKBP1A-SDCBP2, FKBP9P1, FMNL2, FMR1, FOSB, FOXA2, FOXI3, FOXP2, FOXP3, FREM2, FRMD6, FRMPD1, FSD1L, FUS, FZD9, GALNT14, GALNT16, GALR1, GANC, GAREM1, GARRE1, GATA2, GBE1,
GET3, GFOD1, GIT1, GJB3, GJD3, GLRX3, GMEB2, GNB2, GOT1, GPATCH8, GPC5, GPR101, GPR137C, GPR155, GPR27, GPR62, GPRC5C, GPRIN1, GRIK3, GRIN1, GRIN2B, GRK6, GRM8, GRWD1, GSE1,
HDAC9, HES5, HNRNPAB, HNRNPDL, HNRNPL, HNRNPU, HOXA-AS3, HOXA3, HOXA4, HOXB-AS3, HOXC4, HOXC5, HOXC6, HOXC8, HOXD10, HPCAL1, HPRT1, HR, HS6ST1, HS6ST3, HSPA1A, HSPA1B, HSPA2, HSPB9, HTRA3,
ICAM5, IFFO1, IFT25, IGF2, IGF2-AS, IMMP2L, ING2, INSYN2A, INTS6, IRX1, ISM1, ITPKA, JADE2, JAG2, JARID2, JUND, KANSL1, KAT6B, KAT7, KCNA1, KCNB1, KCNC1, KCNC3, KCNG3, KCNH3,
KCNH5, KCNK10, KCNMB4, KCNN2, KCNQ1DN, KCNQ4, KCNQ5, KCNS2, KCNV1, KCTD1, KCTD13, KDM2A, KDM4B, KDM5B, KIAA0930, KIAA1328, KIAA1549, KIF1C, KIF2C, KLC3, KLHL10, KMT2D, KMT5C, KRCC1, KREMEN2,
LAMA5, LCOR, LDLRAD3, LEF1, LIF, LIN7B, LINC01749, LINC02026, LINC03033, LMO3, LMO4, LNPK, LOC100129620, LOC646903, LOC646938, LOC730183, LOC91450, LRATD2, LRP10, LRP5, LRRC10B, LRRC42, LSM2, LTBP3, LUZP1,
LY75, LY75-CD302, LYPLA2, LYVE1, MACIR, MACROD1, MACROH2A1, MAP2K4P1, MAP3K10, MAST1, MASTL, MATR3, MAZ, MBD3, MCHR1, MCMBP, MEG3, MEGF9, MEIS1, METTL25B, METTL9, MEX3B, MICU2, MID1, MIR106A,
MIR1228, MIR1247, MIR139, MIR17, MIR17HG, MIR18A, MIR18B, MIR19A, MIR19B1, MIR19B2, MIR20A, MIR20B, MIR330, MIR363, MIR4434, MIR4488, MIR4500HG, MIR4530, MIR4653, MIR4657, MIR4664, MIR4734, MIR4751, MIR4787, MIR5703,
MIR7-1, MIR92A1, MIR92A2, MKLN1, MLLT6, MMP25, MORC2, MORF4L2-AS1, MOV10, MROH6, MRPL14, MRPL28, MRPL34, MRPL53, MRPS18B, MRTFB, MSH5, MSH5-SAPCD1, MSI1, MSL2, MSX2, MTCH1, MYCBP2, MYCNOS, MYO10,
MYO9A, MYOG, NAB1, NAB2, NACC1, NANOS1, NELFA, NFKB2, NFYC, NIBAN1, NKIRAS2, NLK, NOL4L, NOL4L-DT, NOTO, NPAS1, NPTX1, NPTXR, NR2C2, NR2E1, NR2F1-AS1, NR3C1, NRCAM, NRK, NSF,
NSFP1, NT5E, NTN4, NXF1, OARD1, OGFRP1, OR4D9, ORC4, OSGEP, OTUD5, OTX2-AS1, P2RY1, P2RY6, PABIR2, PABPC1, PACSIN2, PAFAH1B1, PAFAH1B3, PANK3, PAQR4, PARD6B, PAX2, PCBP1, PCDHGB7, PCIF1,
PCSK1, PCSK2, PDCD6IP, PDE4A, PDGFB, PDLIM7, PDPK1, PDZD7, PEX13, PGBD5, PGP, PI4K2B, PIK3R1, PIP5K1B, PITPNM3, PLCB3, PLD2, PLEKHA1, PNCK, POFUT1, POLG, POU3F1, POU3F2, POU3F3, PPARA,
PPFIA3, PPIP5K1, PPM1B, PPM1E, PPOX, PPP1CA, PPP1R13L, PPP2CA, PPP2CB, PPP2R2A, PPP2R5A, PPP4R2, PPT2, PPT2-EGFL8, PRADC1, PREX2, PRICKLE1, PRKAA2, PRKACA, PRKAR2B, PRKCD, PRPF3, PRR14L, PRR19, PRR3,
PRR7, PRRT3-AS1, PSMD11, PSME3, PTCHD1, PTGES, PTMS, PTPN3, PURA, PURB, PYGL, RAB1A, RAB24, RAB26, RAD54L2, RALYL, RANBP1, RAP1A, RARG, RASGEF1A, RBBP7, RBM27, RBM38, RC3H2, RERE,
RETREG3, RGL2, RHCG, RHOA, RHOT2, RIMS1, RNASEH2A, RNF103, RNF123, RNF19A, RNF207, RNF38, RORA, RPP38-DT, RPRD1B, RPS6KA3, RRAGC, RSBN1, RSF1, RTN2, RTN4RL1, RUNX1, RUNX1T1, RUSC1-AS1, RXRB,
RYR3, SACK1H, SAMD14, SARM1, SCAF1, SCAMP2, SCAP, SCARNA17, SCN5A, SCN8A, SCOC, SDCBP2, SDK1, SEL1L3, SENP6, SEPT5-GP1BB, SEPTIN5, SEPTIN7, SEPTIN9, SERBP1, SERPINA1, SERTAD4-AS1, SESN1, SEZ6L2, SF3B4,
SFT2D2, SFTA3, SFTPC, SH2B3, SH3GL3, SHISA6, SHROOM2, SIN3A, SIRT1, SKIL, SLC16A6, SLC18A3, SLC22A23, SLC25A23, SLC25A28, SLC4A4, SLC66A2, SLC6A10P, SLC6A8, SLC7A11, SLC9A3, SLK, SMAD7, SMARCD2, SMARCD3,
SMG6, SMYD5, SNCAIP, SNORA48, SNORA67, SNORD10, SNTG1, SNTG2, SNX11, SNX27, SNX30, SOCS2, SOCS5, SORT1, SOX1, SOX2, SOX4, SP1, SPATA2L, SPINT1, SPINT2, SPIRE1, SPIRE2, SPMIP1, SPNS1,
SPRED3, SPRY1, SPSB4, SPTBN4, SRGAP1, SRSF4, SSBP2, SSC5D, ST3GAL2, STAMBP, STRN, SUPT3H, SYNCRIP, TAF11, TAF5, TAFA5, TBC1D10A, TCF4, TCTA, TDRKH, TENM3-AS1, TENT4A, TENT5C, TFAP4, THOC2,
THOC6, THTPA, TKT, TLCD1, TLCD4, TLCD4-RWDD3, TMEM117, TMEM121B, TMEM158, TMEM196, TMEM256, TMEM256-PLSCR3, TMUB1, TNFRSF12A, TNIP2, TNK2, TNRC18, TNRC6A, TOLLIP, TP53I11, TP73, TPM1, TRAF3, TRAM1L1, TRIM2,
TRIM62, TRIO, TSEN34, TSSK6, TTC3, TTYH3, TUBB6, TUSC3, TUT4, TWIST1, TWIST2, UBAP2L, UBE2D3, UBE2M, UBE2Z, UBP1, UBR4, UBTF, UCHL3, UGDH, UMAD1, UNC13A, UNC80, USF3, USP25,
USP3-AS1, USP39, USP42, USP43, USP48, VAMP7, VAT1, VAV2, VCF1, WASHC4, WDR48, WHRN, WNK2, WNT1, WNT11, WNT5A, WWP2, XK, XPR1, YAP1, YIPF5, YWHAH, YY1, ZBTB17, ZBTB7A,
ZCCHC14, ZDHHC21, ZDHHC9, ZFAT, ZFP36L2, ZFP90, ZHX2, ZMYM4, ZNF274, ZNF281, ZNF516, ZNF597, ZNF646, ZNF706, ZNF804A, ZNF821, ZNHIT1, ZNRD2-DT, ZSWIM5, ZSWIM6, ZYX

Regulator: EGR3 (early growth response 3)
